# MFSD14B

Organism: Homo sapiens
Source: miEAA, miRTarBase mature

microRNAs (47):
hsa-miR-548am-3p hsa-miR-4802-3p hsa-miR-5196-5p hsa-miR-4747-5p hsa-miR-6165 hsa-miR-6893-5p hsa-miR-641 hsa-miR-4433a-3p hsa-miR-6077 hsa-miR-4722-5p hsa-miR-3617-5p hsa-miR-3714 hsa-miR-365b-3p hsa-miR-3134 hsa-miR-539-5p hsa-miR-940 hsa-miR-122-5p hsa-miR-4436a hsa-miR-1286 hsa-miR-5000-3p hsa-miR-506-3p hsa-miR-3185 hsa-miR-7-5p hsa-miR-1255a hsa-miR-192-5p
hsa-miR-548ae-3p hsa-miR-548aj-3p hsa-miR-365a-3p hsa-miR-215-5p hsa-miR-548j-3p hsa-miR-532-5p hsa-miR-5582-3p hsa-miR-6744-5p hsa-miR-6501-3p hsa-miR-548x-3p hsa-miR-128-3p hsa-miR-574-5p hsa-miR-2278 hsa-miR-4534 hsa-miR-4433b-3p hsa-miR-8082 hsa-miR-1255b-5p hsa-miR-548aq-3p hsa-miR-124-3p hsa-miR-548ah-3p hsa-miR-3910 hsa-miR-6808-5p
